Organism: Mus musculus
Source: miEAA, miRWalk GO mature

microRNAs (1):
- mmu-miR-466h-5p

microRNA set: GO0000255 allantoin metabolic process
